Set: EZH2_mammary epithelial cell_hg19_1
Species: Homo sapiens
Database: Harmonizome dataset ENCODE Transcription Factor Binding Site Profiles
Set type: transcription factor binding site profile
Association: gene-transcription factor binding site profile associations by binding of transcription factor near transcription start site of gene in cell line
Measurement: transcription factor DNA-binding by ChIP-seq

Genes (2165):
CDKN3, CPAMD8, CYP1B1-AS1, CHSY3, DHRS4L1, EIF3E, ALDH6A1, CLCNKB, BCL2L14, CSPP1, CACNA2D3, AGPAT3, ACAT2, CTDSPL, CBARP, CYP8B1, ERGIC2, CDNF, CLVS2, CES4A, ANKRD13D, ATXN3, BICD2, DBX1, ELN,
COCH, CYP4V2, ACSS2, ATP8A1, CIB3, DNASE1L1, DNTT, CAPN6, CBX2, CLLU1-AS1, COG3, CORO1A, ACAD11, CAMKK1, CA7, CAMK2B, CD96, CYB5R5, BRD7, CYP27B1, FAM117A, ARPP19, ABTB2, AGPAT5, CEACAM5,
CLPS, ANKMY2, CTH, CDHR4, ATXN7L3B, AADAC, ACSM3, EEF1G, AP1B1P1, AP1M2, CIROZ, ANK1, ADGRB2, CNTNAP5, DOCK8, CCDC140, DNAJC28, DNASE1L2, ODAPH, CYP11A1, CYTH3, MINDY3, CPSF2, CHST6, BLOC1S1,
BEND6, CRIPT, CERKL, EPOP, ALOX12B, S1PR3, COA5, ADAP1, ALKBH1, EFEMP1, CSRP3, CLXN, CLTB, ALDH18A1, COL11A1, ARHGAP20, ALDH1B1, COL21A1, CXXC4, FABP7, CLOCK, CADM2, DIRAS3, CACHD1, BCAT1,
C8orf33, COL9A2, CCDC177, ECEL1, DIABLO, BPIFC, DEPDC1, ACAA1, ARHGAP25, CD1A, ARRDC4, BLOC1S6, ALG1, CYP7B1, CHCHD10, COG7, CEP70, EIF2AK4, CD24, PHETA2, DRD4, BRAP, CCDC169-SOHLH2, DCLK1, ASMT,
C11ORF48, ADAM19, ENPP1, ALKBH4, AHSP, DOCK9, CTNNAL1, ARHGAP24, VPS26C, EIF1B, FAM170A, DENR, DPF3, ALAS1, CAMKV, EIF4E3, CASP3, BAGE4, EDIL3, DMRTA1, ABCC5, ACOT13, ALG6, CTDP1, DMAC2L,
DEXI, DSC1, CC2D1A, ELF5, CEACAM8, EYA1, CWC27, ARHGAP40, ATP11A, ADAMTSL3, APBA2, ACVR1C, CMTM2, CNOT3, CSMD3, ACTA1, ANGPTL4, VSIR, CDC20B, DNM2, ATRNL1, CD200R1, ADAP2, ARHGAP4, BTN1A1,
CC2D2B, COL6A2, SPATA46, CLHC1, ENPP2, DPYSL2, CCDC181, EXOSC3, COMMD8, ELAVL4, BMP6, FAM110C, CPQ, DOC2GP, BRSK2, ANKRD16, ANKRD34B, CSTF2, FHIP1A, ABCC12, PPDPFL, EZH2, PAX6-AS1, ALG8, BRD1,
BLOC1S1-RDH5, C3orf70, ATAD1, ACTR5, EFNA4, DIRAS2, EIF5A2, FAM114A2, BEGAIN, ADGRG2, CLDND1, C2orf66, CYP4F8, ALPK3, CCDC3, BTF3, ARHGEF4, CIMIP5, EHBP1, ASCL4, DBNDD1, AS3MT, DEDD2, CAV2, ARHGEF11,
CARS2, CER1, BMP8B, ANPEP, DDA1, CALCR, ATP1A1-AS1, CACNG4, CCNB3, CCDC80, DEFB112, CCDC170, AVIL, BDNF, CAMP, DUSP15, B3GNT1, ARHGEF9, GNAO1-AS1, EBF4, DDN, CACNB2, CTDSP1, CD4, ASXL3,
ACER2, BHLHE23, BLNK, EXT1, CCDC39, COL19A1, ATXN7L1, ANKRD11, GET3, C3orf80, CHUK, CLPSL2, CYGB, CEACAM1, CDC14B, DNAJC5G, BZW2, AP4B1, ARFGEF2, EEFSEC, AMFR, CFAP95, CST13P, ARIH2OS, CST6,
ABCD2, CBLL1, CPO, DEFB126, CLC, DUSP6, ETFDH, CD83, CDK5RAP3, BCRP3, ACOT7, APEX1, CDYL2, CASR, CHADL, DBF4B, ANO5, CNDP1, C8orf44, BMERB1, DAPK1, B3GAT2, DPH6, CAMK1D, DPH1,
CCDC122, COLEC12, EIF2B2, PVALEF, ALKBH8, BDH2, EML3, B4GALNT2, ERLEC1, ARPC3, CSMD1, CORO6, ERCC3, CBY3, CCP110, ALX3, CPPED1, COX6B2, DEDD, CDK20, COQ8B, ANKRD26, CALY, CCKBR, IHO1,
CNN1, ETV1, ACVR1, ADAMTS9-AS2, AK4, AAK1, BCKDHB, ENTREP1, FADS6, ADRA1D, CYP4F22, ATG14, CLYBL, CELF4, CD302, EAF1, EBF2, ASAH1, B4GALT2, C17orf100, CMC1, AHCYL1, CEACAM4, FAM180B, EDN3,
CCSER1, UQCC6, DHX58, CDRT15P3, CPT1C, EN1, TEDC2, CD248, CNGA3, C2CD5, BSDC1, DPY19L2, ASB7, CCDC89, BABAM1, FAM13C, BLMH, CDC123, ARMC10, MICOS13, C17orf75, CDH8, CHST10, AGA, CRYBB1,
CAPN9, DLL4, AHR, CDK13, CDKAL1, ARL16, POPDC1-AS1, DCLK3, DLG2, CHRNA9, CLASRP, ADPRH, BAGE3, AAAS, FAM161A, ARV1, CD300A, DCLRE1C, CLVS1, EPHX3, ATXN2, DCHS2, C1R, EMD, ARHGAP17,
WASHC3, DYNLRB2, APPL1, KNL1, ADCY2, CFAP276, ANTXR2, ARL1, DOK1, BIN1, CDKN2AIP, ARB2BP, CCDC66, CREB3L2, FAAP100, CYB5A, ANO3, DPH5, CCL28, DEPDC1B, BEX5, DDX39B, C3orf52, C11orf16, ALOXE3,
CFAP100, ANKEF1, EPYC, CALB1, ARMC3, BRME1, QNG1, CALN1, B2M, ABHD12B, ADI1, DDX24, ADGRG6, CEACAM21, CCNO, EEIG1, ERP29, ENHO, EXOSC6, BIK, ERC2, EXOC3L2, C1orf87, DCAF13, ARFIP1,
COX16, CDH4, CHPT1, DDX46, DIS3, ARHGAP5, AKR1A1, BHMT2, DEK, AMZ1, CSTPP1, ELL3, CLCN7, ARMCX3, CORO1C, C3orf22, CYP4F11, ADNP, ARL6IP1, DAOA, CASC15, FAM131B, CD53, BMPR1B, CLIC6,
DLX6, COX6C, TMEM121B, CENPS, EHHADH, CMTM5, COL3A1, BAGE, FAM178B, CPZ, COL6A1, BANK1, TOGARAM2, MACIR, CHTF8, CCK, DDX18, CACTIN-AS1, ARHGEF10L, COL18A1, CSF3, CHIC2, CCDC28A, EDC3, CST2,
DVL2, CA6, PSME3IP1, DQX1, ANGPTL8, BASP1, ANOS1, BCAT2, CXCL1, ALKAL2, EPHB4, CTXN3, ERAS, ACADS, AKAP11, CACNA2D1, EMILIN3, ARSK, EGR2, BCS1L, CALU, ELANE, ANKS1A, CEP85, ATP2A2,
CLEC2L, BEND4, CAPN10, CAST, A4GNT, CDK9, CASC2, ACTG1, CYSLTR2, BEX2, EREG, DECR1, EFCAB7, CNTNAP2, CCNL1, ATP13A1, AGFG2, CPLX1, CEBPZ, EFR3B, DNASE1L3, CPEB3, ACAD10, ESD, CLN5,
ACTN2, CAMK1, CRABP2, CHST8, ARSA, CCDC25, ANGPTL5, ZFTRAF1, CHRNA7, DNAJC10, CASP2, ARHGDIB, CYB5R1, CPNE1, CTDSPL2, CDON, FAM162B, CPXM1, FAM180A, ADCY6, CHD9, CENPV, ARHGAP26, CDCA8, CD226,
ACSF2, CROCC, ASTN1, CAPN11, ENPP6, FAM153CP, C1orf122, COL5A3, COL27A1, DNAJA4, ATG16L1, CT62, ADORA1, CNP, ACSM4, ABHD14A, BTG3, ASB9, CFAP53, CELF3, CDKN1B, FAM20C, DEPDC5, CRTAP, ERI3,
SPMIP7, ESR2, EYA3, CDH16, ATP5MC1, CDCA5, DLGAP1, DMPK, DCAF5, DIS3L2, ASCC3, DDHD1, ALPL, ABCB4, FAM181B, BOLL, ERMN, AKAP5, AGAP7P, DNAH11, ATP6V0C, BCL6B, CYP17A1, CAPN15, CCNJ,
ANXA3, ECT2L, CYP2S1, CNR1, CNNM2, ERAL1, DCST2, ERICH1, DPP6, ECHDC2, CHRNB4, EPB41, CD6, TSPOAP1, B4GALNT3, ATP6V0A4, CLN6, CROT, ADCY8, AK7, ATXN2L, ATXN3L, CDH6, CTPS2, EPHA4,
COX5A, FAM162A, CREBRF, CECR3, F2R, CPNE4, CAB39L, AHCY, CRB3, CREB3L3, DBNDD2, COL9A3, AMER2, DENND2D, EEF2, AGO1, CEP162, C17orf58, CFAP119, APIP, CDKL1, ADRA2C, DNALI1, CYB561A3, AR,
ARHGAP1, BCL2, ANXA9, C8orf34, DKC1, ANKRD65, CD58, DENND3, CGB7, ALPP, CNOT1, CLDN10, DNM3, ACVR2A, AIP, ANO4, C1QTNF2, MIR1915HG, ADPRHL1, APBA1, BICDL1, ATG2A, UQCC4, CS, BCCIP,
CBX5, CPAP, ECHDC3, CSNK2A1, DDX3X, DCAF11, CYLD, EFCAB13, DNAJB5, C5orf34, DRAM1, EDNRA, COL5A2, CPA6, EBI3, ANKRD33B, CTF1, DNAAF9, BTBD16, AQR, MIX23, DMRT1, BMP2K, ANKDD1A, DCAF15,
CDS1, FAM120B, C7orf57, CKAP2, CKM, C8B, ANKRD2, ADAM30, ADPRS, ECEL1P2, BCRP2, CYP2A13, CD99L2, BCL10, ACTR3B, ESRRA, MIR4453HG, CRACR2B, CDC5L, AP1S2, ANO10, SLIRP-OT1, TAFA4, ANKRD54, EFCAB6,
ASAP1-IT1, C10orf88, COA6, CDH12, CLDN17, D2HGDH, AP4E1, ASPHD2, ERBB3, BBS9, CISD2, CFL1P1, C9orf152, APLNR, FAM133B, ALOX15, EFNA2, CST9, ATP8B1, CDH23, EIF3K, DAPL1, CIART, DNAH6, ARF3,
DNAJC15, APC, CCDC87, ATG2B, CNFN, ANKS1B, ADCY1, CMAHP, ATP5IF1, CDH2, BLVRB, ABCB7, EBF1, CCDC97, CYB5B, DCUN1D2, FERRY3, APBB3, CLUH, AIFM3, ALKAL1, DIPK2A, EPHB3, DPYSL5, AQP3,
CES3, CYP2B6, CIDEA, ACP2, CNTN1, ATP2A3, DCTPP1, CCDC83, CSNK1E, ANKRD34C, DRD5, ACTR6, DNMT1, ACE, ATXN8OS, DPP4, ALMS1, ERP44, EPB41L4A-AS1, C1QTNF4, DOK5, DPH3P1, ATP5PB, ADAMTS3, CDH18,
C1orf220, CENPT, CDC25A, DLEU1, BANF1, C17orf107, BRSK1, BRD8, CCR8, ADGRA1, CIRBP, C18ORF21, AMN1, CLCA2, CYP1B1, ANKRD6, AJM1, CDC37L1, AGPS, CLEC4GP1, B4GALNT4, COPS5, CFAP161, ARHGEF7, CASKIN2,
BID, AMDHD1, CERK, CYB5R2, AP2B1, ADCYAP1, CHN1, ADGRF2P, CCNL2, CARD9, FAM120A2P, C4orf36, BNC2, AASS, AMOTL1, CCDC43, ANKRD52, CRBN, FAM163A, ALDH2, ERLIN2, ABCG8, BRPF1, CYTL1, DLEU7,
DNAAF3, AHI1, NICOL1, AKAP6, ACAD8, EPHA10, CCS, ARHGAP22, EIF2S1, ASAP1, COL25A1, DCAF4, ANKRD27, LIAT1, ABAT, RMC1, C3orf49, CRISPLD1, CCDC150, CLEC16A, APOL2, CD70, APRT, CTSV, CD1B,
CRX, CPNE9, CD160, DENND1A, C11orf87, ADAMTS18, EML5, DDIT4L, APOBEC3B, EYA2, FAM131C, CCDC134, ANKRD29, CPEB1, DACH1, EPOR, ASAH2B, CSF2RA, CTRL, ACSL4, CPNE7, DLL3, AZGP1, FA2H, ZBED8L,
FAM171A1, EPSTI1, FAM168A, AKAP9, CNEP1R1, CXorf38, ALDOC, ARIH2, CYB5R3, CGNL1, CDH7, BDNF-AS, APOE, ADAMTS19, CCDC163, PHETA1, EMILIN2, DMWD, EMC4, CERS4, ATP8B3, CADM3, ERCC6, DUS3L, ENOX2,
DHRS2, DIXDC1, EVI5L, DMTF1, EIF4EBP3, FAM174C, CYB561, AWAT1, AP5Z1, ATP6V1B1, ACOT12, AMIGO2, CCDC18, CYSTM1, ABHD11, ADHFE1, CIMIP6, CNOT8, COASY, AGPAT1, DPYSL3, DBN1, EIF3L, ACOT4, COL20A1,
DAB1, SIRAL2, DLX4, ARID4A, DGKK, EIF2S2, DNAJC30, EPHA8, LINC02716, AK9, ERICH5, CACNG6, PALM2AKAP2, ACO1, CNTLN, ADISSP, CORIN, ATG4D, CKLF-CMTM1, EIF2AK2, RBIS, APOC4-APOC2, CYP24A1, DCC, DNAJC6,
ANKRD31, CAD, DCP1A, DAP, CBFA2T3, BAALC-AS2, BMX, AMPH, CPLX4, CTHRC1, EPS15L1, EPHA6, ACP5, C5AR1, XTBD1, CNPY1, ENPEP, CHST9, DAAM1, DSTYK, CECR7, ENPP5, AKAP8L, COPG1, EPHA1,
ADCY5, CIAO1, DNAJC17, ETV4, ARHGAP8, CD247, AP2M1, EXPH5, CLDN9, DHDDS, CCN2, ARHGEF6, CCL2, C15orf40, CCT8, CTSH, APLP1, BCDIN3D, CPE, ACD, ATP5MJ, DUSP2, EGFLAM, B3GNT5, CDKN2B-AS1,
BNIP1, C8orf48, CFAP58, BLCAP, CLIP1, CAMTA1, CA5B, ADAMTS16, ANKRD35, AAMP, DOK6, DPY19L2P2, EPPIN, DNAJC25, EPG5, ATP9A, CTNNA3, ANKRD13A, CA4, SHISAL2A, ETV3, CBLN4, CDCA7, DNAI1, DNAJC3,
LINC03042, EPS8, CD320, DBP, AP3M2, ETNPPL, ALG1L2, BTNL8, CEP78, CA3, DYDC2, EPHA3, C22orf39, CXCL8, C12orf56, ELAC1, COL23A1, EOMES, CHL1, GRK3, AZIN1, B3GALNT1, EEF1D, ANXA2P2, CFL2,
CHAC1, ADGRB3, FABP5, DTWD1, CEP126, SPMIP5, BTK, APOBEC4, BET1, ATPAF1, DNAH10, INSYN2A, CDK15, CCDC159, PGGHG, ATP8A2, ATF7IP2, CELF5, COPS2, BCL7C, ECI1, BDKRB2, CACTIN, COX7C, DDX60,
CEP68, EPHA7, CCDC116, CCDC88C, BSPRY, DDIT3, CIT, CTRB1, ABR, EPM2AIP1, BBOX1, ABCA13, ATP1B2, C16orf89, CEACAM19, APMAP, CXCR4, ERICH4, BCKDK, DMBT1, DGAT2, TMEM266, CEBPE, AKAIN1, CFAP43,
DFFB, CNKSR3, CTBP1-DT, ASB3, BMP3, CXCL16, EIF6, CD79A, DHRS13, CYP3A5, CEP57L1, ADAMTS14, CHCHD3, BOLA3, BSX, ESM1, CHAF1A, CYP27A1, AVP, STUM, ERBB4, BTC, CNGB1, ABHD14A-ACY1, EEF1B2,
CAPN8, COLGALT2, BRF1, HDHD5-AS1, FAM171B, C4orf46, EGR1, ANKRD18B, CORO7-PAM16, CDK10, CDC42EP5, ACTBL2, ASAP3, EIF4B, ADGRE5, ASZ1, BTN3A2, ANKRD39, EBPL, CDPF1, CDH15, ASPHD1, CDK5R2, CDO1, DDX28,
BHLHE22, ATP6AP2, ESRRG, BRINP2, CDH17, CRTC1, CEP192, ANO2, ATMIN, ABRAXAS1, APTX, CXADR, ADIPOQ, COL26A1, EIF4H, CR1L, ACAP2, CLDN4, CYP26B1, COG6, ANXA5, DHX57, AQP4-AS1, EXD2, DCLRE1B,
CH25H, ETFB, DMC1, EIF2B5, CAMKMT, CDC40, DCK, APCDD1, ATXN7L3, VPS50, SPRING1, ASAH2, ACAP3, ARHGEF38, ENO4, ATP5MC3, DNAI2, DKKL1, EOLA1, CACNA1D, CD9, ABCC13, EEF1E1-BLOC1S5, ADIG, DENND5B,
CDC14A, ABCG2, ANKS4B, BAIAP3, ANK2, CCDC88B, SLF2, CSTF2T, C10orf95, DUOXA2, GPAT4, CDC37, CPNE8, EMID1, ARHGAP10, AXIN1, DPH7, ANAPC10, ACTG2, CD40, AP4S1, DCST1, CFAP418, DBX2, FAM110B,
DNAJC18, ATP6V1C2, EPPIN-WFDC6, C1QBP, CFAP210, CLTA, C2CD3, CD38, ADH1B, DPY19L2P4, APLP2, AASDHPPT, A2M, DDB2, NIBAN1, ESYT2, CLRN1, ESPL1, ALDH3A1, CA12, CLUL1, ACTC1, CDK17, CYS1, CABIN1,
CEP15, CDH22, C14orf39, EMC2, CDCA3, DACH2, DMXL2, ARHGAP44, CCDC185, DARS1, E2F1, BHLHA9, SPATA31H1, ETS1, DEPDC7, CCDC178, EFR3A, ADGRF4, DNAJC13, ARHGDIG, DSCC1, BMP4, EME2, BBS4, SIRAL1,
B3GALT5-AS1, ELMOD3, DUSP26, CRYAA, CEP152, ACTMAP, CNNM3, EPB41L4B, PCOTH, CORO7, CYP4X1, DDX55, RADX, B3GLCT, ADGRL4, ENO1-AS1, CLRN1-AS1, AUTS2, ETFA, CHI3L2, DTL, EVC, C6orf120, C8orf44-SGK3, FAM167A,
CR2, CAND2, CNIH4, DAO, CSMD2, FAAH2, CRKL, BLOC1S3, DOC2B, ANKRD44, DCLK2, WDCP, ELAVL3, AAA1, ARPC4-TTLL3, CC2D1B, ERBIN, APOL6, ANKRD18DP, ENTPD7, CEMP1, CHST4, ANAPC4, APBB1, AUH,
CNKSR2, COL4A5, EMSY, C1QL2, CTSK, CYB5D1, BUB1B, ATP6V0CP3, TRMO, GASK1A, BAGE5, TMEM132E-DT, COPRS, CENPI, DUSP16, COPB2, LINC02817, BFSP1, CLDN11, ANXA6, EMC10, DPEP1, CCDC136, CHI3L1, ARHGAP33,
CTNNA1, CCKAR, CALCB, CABLES2, AMPD3, COL24A1, CDKN1C, C6orf141, CLEC4G, CIC, BATF3, DDIAS, ADAM5, CNIH3, C12orf43, RTL8B, CYP1A1, ACAN, AVPR1A, ARHGEF3, ALKBH2, ADAM11, C1orf52, CDC7, C7orf25,
DOLK, ARPC1A, CSRNP2, CYFIP1, CAT, AGO4, DNPEP, CCDC17, BAK1, CCDC171, VPS35L, CNTN4, ABCA3, EML6, DYNC1H1, DRD2, DCUN1D4, EYA4, EID1, CPD, B3GAT1, DGKA, AQP11, CCNB1IP1, DNAJB7,
BARHL2, CDIPT, BRINP3, ADGRV1, BCL2A1, CCDC85A, BAALC, CENPP, TEKTL1, AVPR2, EXOC7, ACSF3, CLGN, ARRDC1, CCDC184, CFDP1, CEACAM3, EMC7, CDKN2D, ACACA, ATP6V0A1, DTNA, DPF1, DSC3, CLLU1,
ARID4B, CD22, CDIP1, ABHD8, SHFL, DGKH, ABHD6, EFHC2, CXCL17, BRWD1-AS1, FAM124A, C15orf62, BTF3L4, BEST4, BEND3, NALF1, ADM5, C1orf216, COPS7B, ENPP4, COL6A5, CCDC50, CR1, CBR1, DNAH3,
AP2S1, CINP, BTN2A1, CES5AP1, CHEK2, ERLIN1, ANKAR, ADAMTS12, ELOVL4, CD1C, BSCL2, BNC1, LMTK1, ELAVL2, DHODH, ALDOA, CETN3, DCAF12, CERS1, CLCN6, DDX25, CASQ1, CNN3, CHRNA5, ATP5MF-PTCD1,
CXCL13, ACADL, ATP6V1B2, DZIP1, BUB1, BARD1, PLEKHG7, CTNND2, DENND1C, ARHGEF26, EPCIP, CLIP2, DRICH1, DRC1, FABP12, CHP2, EVC2, ATP11AUN, CRTAC1, CACNG8, C5orf52, AGO2, EXOC3L1, C19orf33, ATCAY,
CA5BP1, DRD1, DDIT4, ATOX1, BTBD19, VXN, ARHGAP35, CHST12, CXCL3, EPHX1, ARMCX4, CEP350, DOCK5, ASGR2, ABCA1, ATP5MF, C2orf42, ERO1B, CMA1, DOK7, CABLES1, CCDC120, CZIB, ELOVL2, EIF2B3,
ASCL1, CLTCL1, DNAJC11, FAM167B, ERH, AMN, BATF2, INTS15, CPEB4, E2F4, CNPY4, EFHB, EFHD2, ADAM1A, ARHGAP18, EDA2R, CRTC2, DYNC2H1, DOCK4, CHMP4C, TAFA2, DCAF8L1, EIF5B, CCDC162P, ANXA2R,
ATG7, COL14A1, ASPSCR1, MAIP1, CAMTA2, ERBB2, C1QL3, ABCA17P, ALDH5A1, ATL3, EXOSC4, EPC2, ACSM6, DYDC1, COL4A4, APEX2, CYP4F12, CNNM1, ENTPD4, C9orf50, CCDC102A, BSG, CTTNBP2, CNOT4, FYB2,
CDA, BNIPL, AFF1, COL4A3, ADM, AIRIM, CEACAM6, CCDC63, COPS4, ERVMER34-1, ILRUN, CKLF, CDKL2, BATF, ACTL6B, CHRNA3, CCL22, GPAT3, CLDN8, EPRS1, BICC1, CHDH, DISP1, CTRC, PHAF1,
CASP14, CYBRD1, CACNB4, ARFGEF3, CA14, CDC27, ACTB, CAGE1, CENPQ, ECSCR, C2orf81, ARL4A, CITED2, CABP5, DEFB132, ADRB1, ANK3, CLK4, DEFB128, C19orf73, CCDC71, CYP39A1, ADM2, LINC02872, CSPG5,
DPYS, CEP120, CUX1, DANCR, DEUP1, DKK2, ADGRG7, CMAS, EXTL3, DTNBP1, ACER3, ABITRAM, ODAD2, BRINP1, ANO1, CDKN2C, BRWD1, B3GNT3, CD1D, C20orf96, CSNK1A1, CFAP74, CD59, CADPS, EXOC1,
COMP, ALS2, C1orf94, CASP7, COL5A1, F3, CA11, CCDC85C, DNM1P35, AGBL3, ARMH4, ADAMTS7, ADAM22, ENO2, ASIC2, ASB13, DCAF4L1, DNAJC19, CNIH2, CNTN6, CLDN7, EDEM3, CCM2, DHX40, BOC,
ENG, ALCAM, CHLSN, B9D2, EIF3J, DMP1, DOK2, CRADD, DUOX2, ARHGAP5-AS1, CEP85L, CCNA1, CRYBG2, ASH2L, ERCC5, ADAMTS20, AHSG, ARHGAP6, DEPTOR, ADAMTS2, CCNH, BTN2A3P, CFP, C2CD4B, ATL2,
CBLN2, FAM13B, KPLCE, CCPG1, EPDR1, CLDN1, COL1A2, ASB15, B3GNT4, DLGAP4, CHGB, EXOC8, ETF1, B4GALT6, ARPC4, DPY19L1, ERCC8, C2CD4C, AKAP12, CRABP1, ABRA, CFAP70, CSNK1D, CCND2, DMGDH,
ABO, ALKBH3, COL9A1, ENO1, CSNK1G2, ACTR8, BTBD9, CLEC3B, CD1E, DXO, ANKLE1, BCAN, DCTN2, ADAMTS10, ELOVL7, CYP3A7, CTSL, ACLY, ADD2, CCDC85B, EOGT, DTX3, SPMIP2, BEST2, AIMP1,
ACYP1, ADAM12, CFAP52, ARHGEF26-AS1, DDX20, ARHGEF33, CACNG2, CAV1, ADGRA3, CTU2, CHAD, CMYA5, DPP8, EIF4A2, ARK2N, CEP19, CISD3, DGKZ, EPB41L5, CPED1, AQP7, ELMOD1, CARD18, C1QL4, AGL,
CLUHP3, DNTTIP2, COMMD10, CMTR1, CREB1, CGN, CPSF1, CCDC13, ABHD2, ATP5MC2, SLX9, DNAJB11, BAGE2, ANGPT1, CRHBP, ABHD4, DPYSL4, EIF3IP1, ELMO3, CST11, FAM149A, POPDC1, HDHD5, CYP2U1, FAIM,
DOCK11, ACP6, DNAH8, CD2AP, EVA1C, DAZAP2, ASRGL1, CPT1A, ANTXR1, CFAP263, CTXN2, DIRAS1, EGFEM1P, FAM135B, CYC1, EIF4ENIF1, BRD3, MINDY4, CCDC175, C12orf57, ABCA7, A1BG, CHMP4B, CA10, CD8A,
RAMAC, CPSF3, DNAH7, BCL2L10, DYNLT3, EIF5, BORA, EEF1E1, HPF1, EBF3, CIRBP-AS1, COPZ2, ACAA2, CEBPA, CCL18, C5orf46, ANGEL1, ATP6V0E2, ANKRD19P, LINC02897, ATG4C, CLCN5, ARHGAP27, CCDC62, BMP8A,
CENPS-CORT, CES1, ABHD17C, TEKTIP1, BTBD18, ATP2C1, EXD3, AFAP1-AS1, DHCR24, DNAJC25-GNG10, CLEC4A, CATSPER4, CYP2J2, DAW1, DMRTA2, SPINDOC, ADCY9, ATG3, C2CD2, CD244, CNNM4, AP3B2, CENPH, CAPN2, DNMT3B,
DLG5, ASAP2, CFLAR-AS1, CFAP299, AMIGO3, DLGAP5, AADACL4, ANKRD42, ASPDH, ADGRL1, CEP41, MEIOC, CEP104, BHMT, CASKIN1, SLF1, APOC4, BANF2, DUSP18, C1GALT1, CLDN3, ATP13A2, DNAJB1, ELMO1, CSGALNACT1,
C9orf78, FAM184B, BOLA3-DT, BBS5, CBX8, DHH, CNRIP1, TEX55, AHSA1, ALPK2, ZFTA, CACNG3, EPHB2, ELMOD2, ATP6V1F, CSRP2, CNOT6L, ATG4A, AIFM1, CCDC169, BBC3, APOF, ELP2, CARNS1, RNF32-DT,
EPCIP-AS1, CDH24, C1QTNF1, ECHDC1, SAMTOR, EPHX4, EPHA5, ENTREP2, CNTN5, DPP3, DSE, C21orf91, ATP13A4, FAF2, CRYZL1, DRP2, ACO2, ATG16L2, CFAP157, CHST7, A4GALT, DNAJA2, ATP2B4, ACSS3, CD27,
APLF, BTD, DGKD, CDIN1, ANKRD55, CENPW, AURKAIP1, ADPGK, FAM138D, DUSP19, ATP6V1D, EID2B, EML2, ARHGAP36, ABHD14B, CXCL12, ASH1L, CSNK2A2, CDKL4, AGR2, CHST14, C3orf62, CEP83, DDX19B, ASB8,
C2CD4A, CRYAB, C22orf31, CXXC5, DHRS12, CLEC5A, UTP4, DIAPH3, ADAMTS9, ARHGEF28, COA1, AP2A1, CMTM8, DYNC1LI2, CITED1, DRG1, ERGIC3, CADPS2, DYNC2LI1, ADORA2A-AS1, APOB, DOHH, ACBD5, CLSTN1, COX4I2,
ABCG5, CRYBG1, EPO, EEF2K, ANKRD13C, CLEC12A, CFAP69, CLRN2, ARR3, LINC02860, DYNC1I1, CA8, COL4A6, CYP2A7, DUS2, AKAP8, CHMP1B, GSDME, BLVRA, CEP295, FAM133A, CTBP1, EGFL6, APC2, CACNA1B,
AMMECR1, DACT1, AK3, DOCK1, BTBD7, ADAM8, TIMCC, DENND5A, CRISP2, DMD, ART5, ABCE1, ARL6IP5, TASOR2, BLM, DNAAF1, DAG1, ADH1C, ADORA2B, DRC2, FAM201A, ADAMTSL5, SPATA31G1, DOCK10, BLOC1S4,
ELL2, ALDH8A1, CCDC42, ARB2A, EAF2, EFCC1, CHM, ADAM9, DENND1B, CECR2, CLDN12, DTNB, BIRC7, TAFA5, CFAP90, CDK5, DOCK8-AS1, RIOX1, AGBL4, COPS7A, CHMP3, CNTNAP4, DNAAF5, DDRGK1, DDX50,
ATP1A1, COBL, CRH, ARL9, CLPTM1, COPZ1, BCAM, BRK1, ACY3, COQ2, ARFGAP2, DBT, B4GALT1, ACOT9, DENND4A, IFTAP, DNAJB9, EPB41L4A, DCUN1D1, DORIP1, CYB5R4, ADRA1A, CCDC160, CYYR1, CSDE1,
DDR2, BDH1, ACY1, EML4, CHCHD5, ADARB2, CCDC38, ANKRD36BP2, AGTR1, ACOT11, EXOSC2, CMPK2, CREB5, ARL14, ATOH7
